# endonucleolytic cleavage of tricistronic rRNA transcript (SSU-rRNA, 5.8S rRNA, LSU-rRNA)

Organism: Gallus gallus
Source: Gene Ontology annotations
Aspect: biological process
Evidence codes: IBA biological aspect of ancestor; IEA electronic annotation

Endonucleolytic cleavage of a pre-rRNA molecule originally produced as a tricistronic rRNA transcript that contains the Small SubUnit (SSU) rRNA, the 5.8S rRNA, and the Large SubUnit (LSU) rRNA, in that order, from 5' to 3' along the primary transcript. Primary ribosomal RNA transcripts with three genes, in this order, are produced in the nuclei of many eukaryotic species, including S. cerevisiae.

Genes annotated directly (2):
- SDE2 (SDE2 telomere maintenance homolog): involved in, IEA
- BMS1 (BMS1, ribosome biogenesis factor): involved in, IBA

Further genes annotated to more specific terms (14):
- POP1 (POP1 homolog, ribonuclease P/MRP subunit)
- RPL37 (ribosomal protein L37)
- BOP1 (block of proliferation 1)
- PDCD11 (programmed cell death 11)
- UTP20 (UTP20, small subunit processome component)
- RPS21 (ribosomal protein S21)
- TBL3 (transducin beta like 3)
- UTP23 (UTP23, small subunit processome component)
- UTP18 (UTP18, small subunit processome component)
- NOC4L (nucleolar complex associated 4 homolog)
- FCF1 (FCF1 rRNA-processing protein)
- NOL9 (nucleolar protein 9)
- RRS1 (ribosome biogenesis regulator homolog)
- RRP9 (ribosomal RNA processing 9, U3 small nucleolar RNA binding protein)

Identifier: GO:0000479
Parent terms: is a rRNA processing
Child terms with annotated genes: endonucleolytic cleavage in ITS1 to separate SSU-rRNA from 5.8S rRNA and LSU-rRNA from tricistronic rRNA transcript (SSU-rRNA, 5.8S rRNA, LSU-rRNA) (5); cleavage in ITS2 between 5.8S rRNA and LSU-rRNA of tricistronic rRNA transcript (SSU-rRNA, 5.8S rRNA, LSU-rRNA) (3); endonucleolytic cleavage to generate mature 3'-end of SSU-rRNA from (SSU-rRNA, 5.8S rRNA, LSU-rRNA) (1); endonucleolytic cleavage to generate mature 5'-end of SSU-rRNA from (SSU-rRNA, 5.8S rRNA, LSU-rRNA) (3); endonucleolytic cleavage in 5'-ETS of tricistronic rRNA transcript (SSU-rRNA, 5.8S rRNA, LSU-rRNA) (5)
